Organism: Sus scrofa
Source: Gene Ontology annotations
Aspect: molecular function
Evidence codes: IBA biological aspect of ancestor; IEA electronic annotation

Genes annotated directly (3):
- SLC6A4 (solute carrier family 6 member 4): enables, IEA; IBA
- SLC18A2 (solute carrier family 18 member A2): enables, IBA
- SLC18A1 (solute carrier family 18 member A1): enables, IBA

GO term: serotonin:sodium:chloride symporter activity
Enables the transfer of a solute or solutes from one side of a membrane to the other according to the reaction: serotonin(out) + Na+(out) + Cl-(out) = serotonin(in) + Na+(in)+ Cl-(in).
Identifier: GO:0005335
Synonyms: serotonin transmembrane transporter activity; sodium/serotonin symporter activity
Parent terms: is a monoamine transmembrane transporter activity; is a sodium:chloride symporter activity
